Phenotype: chemical compound accumulation: decreased (homocysteine)
Species: Saccharomyces cerevisiae S288C
Database: Saccharomyces Genome Database phenotype annotations
Parent terms: is a chemical compound accumulation: decreased

Genes whose perturbation gives this phenotype (1):
- MDM1 (Mdm1p): null, classical genetics, synthetic complete (SCD) | methionine (1mM), null mutant displays reduced homocysteine levels relative to wt upon addition of exogenous methionin PMID:42202073
